olfactory transduction
Homo sapiens, Harmonizome dataset KEGG Pathways

Link: http://www.genome.jp/kegg/pathway/hsa/hsa04740.html
Set type: pathway
Association: protein-pathway associations from curated pathways
Measurement: association by literature curation

Genes (31):
- PRKY (protein kinase Y-linked (pseudogene))
- CALM3 (calmodulin 3)
- CNGA3 (cyclic nucleotide gated channel subunit alpha 3)
- CALML6 (calmodulin like 6)
- PRKG1 (protein kinase cGMP-dependent 1)
- GRK3 (G protein-coupled receptor kinase 3)
- CAMK2G (calcium/calmodulin dependent protein kinase II gamma)
- GUCA1C (guanylate cyclase activator 1C)
- PRKACG (protein kinase cAMP-activated catalytic subunit gamma)
- CALM2 (calmodulin 2)
- PRKX (protein kinase cAMP-dependent X-linked catalytic subunit)
- CNGB1 (cyclic nucleotide gated channel subunit beta 1)
- CALML3 (calmodulin like 3)
- ADCY3 (adenylate cyclase 3)
- CLCA4 (chloride channel accessory 4)
- CLCA1 (chloride channel accessory 1)
- CAMK2B (calcium/calmodulin dependent protein kinase II beta)
- CLCA2 (chloride channel accessory 2)
- PRKG2 (protein kinase cGMP-dependent 2)
- GNAL (G protein subunit alpha L)
- PDE1C (phosphodiesterase 1C)
- ARRB2 (arrestin beta 2)
- PRKACA (protein kinase cAMP-activated catalytic subunit alpha)
- GUCA1B (guanylate cyclase activator 1B)
- PRKACB (protein kinase cAMP-activated catalytic subunit beta)
- CAMK2D (calcium/calmodulin dependent protein kinase II delta)
- PDC (phosducin)
- GUCA1A (guanylate cyclase activator 1A)
- CAMK2A (calcium/calmodulin dependent protein kinase II alpha)
- CALM1 (calmodulin 1)
- CNGA4 (cyclic nucleotide gated channel subunit alpha 4)
